# CLRC complex

Organism: Candida albicans SC5314
Source: Gene Ontology annotations
Aspect: cellular component
Evidence codes: IEA electronic annotation

An cullin-dependent E3 ubiquitin ligase/histone H3-K9 methyltransferase complex essential for heterochromatin assembly by RNAi.

Genes annotated directly (1):
- HRT1 (SCF ubiquitin ligase complex subunit): part of, IEA

Identifier: GO:0043494
Synonyms: Clr4-Rik1-Cul4 complex; CLRC ubiquitin ligase complex; Rik1 E3 ubiquitin ligase complex; Rik1-E3 ubiquitin ligase complex
Parent terms: is a nuclear ubiquitin ligase complex; is a histone methyltransferase complex; is a Cul4-RING E3 ubiquitin ligase complex
